Transcription factor: ZNF768 (zinc finger protein 768)
Species: Homo sapiens
Database: DoRothEA, low-confidence levels D and E
Confidence scale: A (highest, curated) to E (lowest, predicted from motifs or co-expression)

Confidence E, positive mode of regulation (931):
AANAT, ABCB11, ABCB4, ABCB8, ABCB9, ABCC10, ABCD1, ABHD14B, ABHD6, ABHD8, ABI3BP, ACD, ACOT8, ACSS1, ADAM17, ADAMTSL5, ADAP1, ADCK1, ADCK2, ADCK5, ADCYAP1R1, ADD2, ADD3, ADGRB2, ADPRHL1,
ADPRS, AEBP1, AGBL5, AGO3, AGPAT1, AGPAT3, AGTR1, AIRE, AKT1S1, ALAS2, ALDH3A1, ALDH3A2, ALDH3B1, ALDH3B2, ALKBH2, ALKBH4, ALKBH5, ALKBH7, AMOTL2, AMPD2, ANAPC11, ANGPT4, ANGPTL2, ANGPTL6, ANKRD54,
ANTXRL, AP2A1, AP3S2, AP4M1, APOL2, ARAP3, ARFGEF3, ARHGAP27, ARHGAP8, ARHGEF11, ARMC5, ARPIN, ARPIN-AP3S2, ASB1, ASTN2, ASXL1, ATOH8, ATP5MC2, AURKAIP1, AXIN1, B4GAT1, BAD, BANP, BCAT2, BCL2L14,
BCL3, BCS1L, BIN1, BMAL1, BOLA1, BORCS6, BPI, BPIFA2, BPIFB1, BRAP, BRAT1, BRMS1, BRSK1, BTBD18, BTBD2, BTBD6, C11orf68, C14orf93, C19orf25, C19orf44, C1orf35, C1orf56, C22orf39, C3orf18, C6orf136,
C8B, C8orf82, CA7, CABP1, CACFD1, CACTIN, CAMK2G, CAPG, CARHSP1, CASP6, CASQ2, CBX7, CBY1, CC2D2A, CCDC102A, CCDC106, CCDC127, CCDC22, CCDC24, CCDC51, CCDC88B, CCDC92, CCDC9B, CCNH, CCR10,
CD19, CD2, CD38, CD4, CD82, CD8A, CD8B, CDC20B, CDIP1, CDK18, CDK20, CDK5, CDK5RAP2, CDPF1, CELA3A, CELA3B, CEMIP, CEP164, CES1, CFAP70, CHCHD4, CHDH, CHIT1, CHMP1A, CHRD,
CHRDL2, CHRNA9, CHST12, CHTF8, CIAO3, CIBAR2, CIT, CIZ1, CLCN5, CLU, CNN1, CNNM3, CNOT3, CNPPD1, CNTN2, CNTNAP1, COA6, COA8, COG4, COL15A1, COL4A4, COMMD7, COPS9, COQ8A, COQ9,
COX19, CPLANE2, CPNE5, CPT1C, CPTP, CREG2, CRHR1, CRTAC1, CSK, CSNK1E, CTBP1, CTDSP1, CTSC, CUEDC2, CYB561D1, CYTH4, DCP1B, DCTN1, DDIAS, DEFB124, DEPDC5, DGAT1, DGCR2, DGCR6L, DHRS4L2,
DHX15, DICER1, DLD, DLGAP4, DMAC2, DNAI4, DNAJB2, DNAJC4, DNAL4, DNMT3B, DOHH, DPF1, DPF2, DPH6, DPP3, DPP4, DRC3, DUSP26, DVL1, DVL2, DYNC2I2, DYRK1B, EBI3, ECI1, ECSIT,
ECT2, EHMT2, EIF3H, EIF4E3, ELAC2, ELMO2, ELMOD3, ELOF1, ELP5, ELP6, EMID1, ENDOV, ENG, ENKD1, ENTPD4, ENTREP3, EPS8L1, ERGIC1, ESRP1, ESRRA, EVI5L, EXD2, FAAP20, FAIM2, FAM156A,
FAM178B, FAM193A, FAM193B, FAM194C, FAM222B, FAM234A, FAM3A, FAM50B, FAM53B, FASTK, FBRS, FBRSL1, FBXO46, FBXW10, FBXW10B, FBXW4, FBXW5, FCHO1, FDX2, FEZ2, FGD2, FGFR2, FIZ1, FNTB, FRMD4B,
FRS3, FUZ, FXN, FXR2, FXYD2, FZR1, GAL3ST1, GANAB, GARS1, GAS2L2, GATA1, GATA4, GATD1, GBGT1, GDAP1L1, GDPD5, GEMIN7, GFER, GGT1, GHR, GHRH, GHRL, GIT1, GLDC, GLO1,
GLP2R, GNA11, GPHRA, GPR108, GPR137, GPR55, GPR68, GRIP2, GRK6, GRM4, GRTP1, GSN, GSTK1, GSTM2, GTF3C5, GUCD1, H1-8, HACL2, HAGH, HAUS7, HCRTR1, HDAC11, HDHD3, HDHD5, HES6,
HEXIM1, HGH1, HID1, HIF3A, HIGD2A, HINFP, HIRA, HIRIP3, HMG20B, HMOX1, HPD, HS1BP3, HSD11B1L, HSFX2, IGDCC3, IGSF3, IGSF9B, IL10, IL17RD, IL1RAP, IL22RA1, IL33R, ING4, INO80E, INPP5B,
INPPL1, INTS1, INTS11, INTS15, IP6K1, IQCE, IRF2BP1, IRF4, ISOC2, ISYNA1, JADE2, JDP2, JUND, KAT14, KAZN, KCNG4, KCNK3, KCTD10, KCTD14, KCTD2, KCTD21, KEAP1, KHDRBS3, KIAA0753, KIAA1671,
KIAA1755, KIAA2013, KIF1C, KIF24, KLC2, KLC3, KLC4, KLHDC3, KLHL22, KLK10, KPNB1, KPTN, KRT10-AS1, KSR1, LAMB2, LAPTM5, LENG1, LGALS2, LIN7B, LIN7C, LMAN2L, LRFN1, LRIT1, LRP10, LRP5L,
LRRC14, LRRC23, LRRC27, LRRC45, LRRC47, LRSAM1, LSM14B, LTF, LY6G6C, LYZL6, MACF1, MADD, MAF1, MAGI3, MAP1LC3B2, MAP2K2, MAP2K7, MAP3K10, MAP3K13, MARK4, MASP1, MAST2, MAZ, MB, MBD3,
MBOAT7, MCAT, MCRIP2, MCTP2, MED22, MED9, MEGF8, MEN1, MEPCE, METTL25B, MGAT4B, MIB2, MICOS10, MIEF2, MIF, MISP3, MITF, MKKS, MKNK2, MLLT1, MMRN2, MON1A, MOV10L1, MPIG6B, MRC2,
MROH5, MROH7, MRPL11, MRPL27, MRPL28, MRPL34, MRPL43, MRPL57, MRPS24, MRPS26, MRTO4, MSMP, MTFP1, MTFR1L, MTRES1, MTRF1, MTRFR, MUL1, MYL2, MYLK, MYOM3, MYPOP, NAA60, NAIF1, NAP1L4,
NCOA4, NDUFA2, NDUFB10, NDUFB5, NDUFB7, NDUFS7, NEB, NECAB3, NELFB, NEURL4, NF2, NFKBIL1, NFS1, NFYC, NMNAT1, NOL11, NOL3, NPFFR2, NPRL3, NR1H4, NR2F6, NRTN, NSUN5, NTF4, NUBP2,
NUCKS1, NUDCD3, NUDT16L1, NUMA1, NUP62, NUPR1, OCEL1, OGG1, OLAH, OR10H2, OR4X1, OR6S1, OR9Q2, ORAI3, OSBPL2, OSM, OTOG, OVOL3, P3H4, PACS2, PANK4, PAOX, PAPLN, PAQR7, PARD6A,
PARP16, PARS2, PCBD1, PCGF1, PCIF1, PCNT, PCSK4, PCTP, PDE2A, PDE4A, PDE6D, PDE8A, PDK1, PDK2, PELI3, PEX6, PHACTR3, PHC2, PHETA1, PIAS4, PIGQ, PIH1D1, PIN1, PIP4K2B, PKD1,
PKN1, PKNOX2, PLB1, PLCE1, PLCG2, PLEKHO2, PLIN4, PLPPR2, PLTP, PLXND1, PNPLA4, PNPLA6, POLDIP3, POLE, POLRMT, PPARGC1B, PPID, PPP1R12C, PPP1R26, PPP1R37, PPP1R3F, PPP2R2D, PPP2R5D, PRCP, PRKCH,
PRMT1, PRMT2IP, PRMT3, PROCR, PRPF31, PRR12, PRR14, PRX, PSMD9, PSMG4, PSPN, PTPN23, PWWP2B, PYGO2, QRICH2, R3HCC1, RAB11FIP3, RAB11FIP5, RAB3D, RAB40C, RAB8A, RABEP2, RABL2B, RAD52, RALGDS,
RANBP3, RAP1GAP, RAPGEF3, RAX2, RBCK1, RBM10, RBM3, RCC1L, RCCD1, REPIN1, RETREG2, REXO4, RFNG, RFX1, RFXANK, RGS3, RHOG, RIC8A, RILPL1, RIOK3, RITA1, RMND5B, RNASEH2C, RNF167, RNF187,
RNF208, RNF215, RNF220, RNF38, RNF5, RNPEPL1, ROGDI, RPAP1, RPP25L, RPS19BP1, RPUSD3, RSAD1, RTL8A, RUSF1, RYR1, S100A8, SAC3D1, SAMD1, SAMD7, SAR1A, SASH1, SCAF1, SCAP, SCNN1D, SCRIB,
SCYL1, SDC3, SEC14L2, SEMA3B, SEMA4B, SERINC2, SERPINF2, SERPINH1, SETD1A, SFTA2, SGF29, SGSM2, SH2B1, SH2D3C, SH2D4B, SH3BP5L, SHARPIN, SHQ1, SIGLEC14, SIRT2, SIRT3, SIRT4, SIRT5, SIX5, SLC12A9,
SLC16A1, SLC1A6, SLC22A11, SLC24A2, SLC25A10, SLC25A11, SLC25A42, SLC27A1, SLC2A6, SLC35E2B, SLC4A2, SLC4A4, SLC4A5, SLC51A, SLC5A5, SLC6A1, SLC6A20, SLC6A8, SLC9A1, SMG5, SMUG1, SNAP47, SNAPIN, SNCG, SNPH,
SNRNP25, SNRNP35, SNUPN, SNX21, SOX12, SPATA13, SPATA2, SPATA20, SPATS2L, SPECC1L, SPEG, SPOUT1, SPR, SPRN, SPSB2, SSH3, SSNA1, SSTR3, ST3GAL2, STAMBPL1, STARD10, STK25, STRA8, STS, STUB1,
SUGP1, SULT2B1, SUN2, SUPT5H, TAB1, TACO1, TADA3, TAF6, TARBP2, TARDBP, TAS2R5, TBATA, TBC1D10B, TBC1D13, TBC1D17, TCAP, TCEA2, TCERG1, TCF3, TCIRG1, TENM2, TESK1, TEX2, TEX264, TFEB,
TFPT, THAP11, THAP3, THAP4, THAP7, THAP8, THBS1, THEM6, THUMPD2, TIGD5, TIMM23B, TIMM29, TIMM44, TINAGL1, TLE5, TMC2, TMCO4, TMEM100, TMEM11, TMEM115, TMEM121, TMEM129, TMEM132B, TMEM134, TMEM143,
TMEM145, TMEM161A, TMEM185A, TMEM186, TMEM203, TMEM219, TMEM223, TMEM25, TMEM250, TMEM38A, TMEM39B, TMEM40, TMEM42, TMEM74, TMEM79, TMEM9, TMEM94, TMEM9B, TMPRSS13, TMPRSS6, TMUB2, TNFAIP8, TNRC18, TOR2A, TP53I13,
TPRA1, TPRG1L, TPRN, TPRX1, TRADD, TRAF1, TRAM1L1, TRAPPC2L, TRIM28, TRIM41, TRIM65, TRIM68, TRIM8, TRMT1, TSC2, TSC22D4, TSKU, TSLIG3C, TSPAN16, TSPAN18, TSR3, TSSC4, TTC16, TTLL3, TTLL6,
TYSND1, UBA1, UBAC1, UBE2J2, UBE3B, UBL4A, UBL7, UBTF, UBXN6, UCK1, UCK2, UCKL1, UPB1, UPK1A, UQCC1, UQCC3, URGCP, USF2, USHBP1, USP19, USP21, USP43, UTP11, VGLL4, VPS26B,
VPS37D, VPS72, VWA5B1, WDFY4, WDR13, WDR24, WDR72, WDR83OS, WDTC1, WIZ, WRAP53, WSCD2, XKR8, XRCC1, YJEFN3, ZBTB12, ZBTB22, ZBTB45, ZC2HC1C, ZC3H4, ZC3HC1, ZCCHC3, ZDHHC22, ZDHHC7, ZER1,
ZFP41, ZFPL1, ZFTRAF1, ZFYVE19, ZFYVE21, ZGLP1, ZMAT5, ZNF174, ZNF205, ZNF212, ZNF213, ZNF219, ZNF282, ZNF319, ZNF32, ZNF341, ZNF358, ZNF408, ZNF423, ZNF444, ZNF471, ZNF48, ZNF501, ZNF511, ZNF517,
ZNF524, ZNF526, ZNF574, ZNF576, ZNF579, ZNF581, ZNF599, ZNF623, ZNF653, ZNF672, ZNF688, ZNF691, ZNF696, ZNF703, ZNF71, ZNF74, ZNF747, ZNF764, ZNF771, ZNF775, ZNF786, ZNF835, ZNF853, ZNF862, ZNF865,
ZNRF1, ZNRF4, ZSCAN5A, ZSWIM1, ZSWIM4, ZSWIM9
